primary autosomal recessive microcephaly 28
Rattus norvegicus, Rat Genome Database disease ontology annotations

A primary autosomal recessive microcephaly that is characterized by reduced head size (down to -8 SD) and variably impaired intellectual development apparent from early childhood and that has material basis in homozygous mutation in the RRP7A gene on chromosome 22q13.

Identifier: DOID:0051039
Synonyms: MCPH28
Parent terms: is a autosomal recessive primary microcephaly
Evidence codes: ISO sequence orthology

Genes annotated directly (1):
- Rrp7a (ribosomal RNA processing 7 homolog A): ISO from ClinVar; ISO from OMIM
